Organism: Homo sapiens
Source: Harmonizome dataset GAD Gene-Disease Associations
Set type: disease
Association: gene-disease associations curated from genetic association studies
Measurement: genetic association by data aggregation from genome-wide association and other genetic association studies

Genes (11):
- SGCD (sarcoglycan delta)
- PTPRM (protein tyrosine phosphatase receptor type M)
- SLC24A3 (solute carrier family 24 member 3)
- PALLD (palladin, cytoskeletal associated protein)
- TNFRSF13B (TNF receptor superfamily member 13B)
- LIPM (lipase family member M)
- OPCML (opioid binding protein/cell adhesion molecule like)
- GCKR (glucokinase regulator)
- AGBL4 (AGBL carboxypeptidase 4)
- TNFSF12-TNFSF13 (TNFSF12-TNFSF13 readthrough)
- TNFSF13 (TNF superfamily member 13)

Gene set: blood proteins
disease cluster belonging to disease group hematological (Genetic Association Database)
